GO term: ATP-dependent activity, acting on RNA
Species: Xenopus tropicalis
Database: Gene Ontology annotations
Description: Catalysis of the reaction: ATP + H2O = ADP + phosphate; this reaction requires the presence of RNA, and it drives another reaction.
Identifier: GO:0008186
Synonyms: ATPase activity, acting on RNA; ATPase, acting on RNA; RNA-dependent adenosinetriphosphatase activity; RNA-dependent ATPase activity
Parent terms: is a ATP-dependent activity
Child terms with annotated genes: RNA helicase activity (64); DNA/RNA helicase activity (3)
Aspect: molecular function
Evidence codes: IEA electronic annotation

Genes annotated directly (3):
- dhx16 (DEAH-box helicase 16): enables, IEA
- dhx38 (DEAH-box helicase 38): enables, IEA
- dhx8 (DEAH-box helicase 8): enables, IEA

Further genes annotated to more specific terms (61):
dhx36, ddx51, ddx52, skic2, ifih1, mov10l1, ddx4, ighmbp2, ddx43, ddx20, eif4a2, upf1, tdrd12, ddx42, ddx18, mov10, dhx58, supv3l1, dhx32, ddx23, ddx49, ddx3x, ddx5, dhx15, ddx54,
dhx40, aqr, ddx41, ddx17, ddx39a, ddx19b, ddx31, ddx1, ddx6, ythdc2, dhx30, dhx33, ddx24, ddx27, dhx34, ddx56, ddx39b, ddx55, eif4a1, ddx59, ddx21, rigi, dhx35, ddx10, g3bp1,
dhx57, ddx47, eif4a3, dhx29, ddx46, snrnp200, dhx9, ddx25, XB5951253, tdrd9, mtrex
